protein localization to cell-cell junction
Canis lupus familiaris, Gene Ontology annotations

A process in which a protein is transported to, or maintained, in a location within a cell-cell junction.

Identifier: GO:0150105
Parent terms: is a protein localization to cell junction
Child terms with annotated genes: protein localization to tricellular tight junction (2); protein localization to bicellular tight junction (1)
Aspect: biological process
Evidence codes: IBA biological aspect of ancestor; IEA electronic annotation

Genes annotated directly (4):
- JAK1 (Janus kinase 1): involved in, IEA
- DSP (desmoplakin): involved in, IEA
- TJP1 (tight junction protein 1): involved in, IEA; IBA
- ARHGEF18 (Rho/Rac guanine nucleotide exchange factor 18): involved in, IEA

Genes annotated directly: involved in, IBA; IEA (4):
TJP2, HEPACAM, TJP3, CGNL1

Further genes annotated to more specific terms (3):
CDH5 ILDR1 LSR
